Organism: Danio rerio
Source: Alliance of Genome Resources disease annotations
Evidence codes: IEA electronic annotation

Associated genes (1):
- g6pd (glucose-6-phosphate dehydrogenase): implicated via orthology, IEA based on G6PD (Hsa)

Disease: congenital nonspherocytic hemolytic anemia 1
A congenital nonspherocytic hemolytic anemia that has material basis in mutation in the G6PD gene on chromosome Xq28, and is the most common genetic form of chronic and drug-, food-, or infection-induced hemolytic anemia.
Identifier: DOID:0051003
Synonyms: CNSHA1; congenital nonspherocytic hemolytic anemia-1
Parent terms: is a X-linked monogenic disease; is a congenital nonspherocytic hemolytic anemia
